GGC codon-amino acid adaptor activity
Candida parapsilosis CDC317, Gene Ontology annotations

A triplet codon-amino acid adaptor activity that recognizes a GGC codon.

Identifier: GO:0033462
Parent terms: is a triplet codon-amino acid adaptor activity
Aspect: molecular function
Evidence codes: ISM sequence model

Genes annotated directly (4):
- tG(GCC)1: enables, ISM PMID:9023104
- tG(GCC)2: enables, ISM PMID:9023104
- tG(GCC)3: enables, ISM PMID:9023104
- tG(GCC)4: enables, ISM PMID:9023104
